Organism: Homo sapiens
Source: Alliance of Genome Resources disease annotations
Evidence codes: IAGP association of genotype and phenotype

Associated genes (1):
- KIF1C (kinesin family member 1C): implicated, IAGP

Disease: spastic ataxia 2
A spastic ataxia that is characterized by cerebellar ataxia, spasticity and peripheral neuropathy in the first two decades of life, has material basis in homozygous mutation in the KIF1C gene on chromosome 17p13.
Identifier: DOID:0050941
Synonyms: spastic ataxia 2, autosomal recessive; SPAX2
Parent terms: is a autosomal recessive disease; is a spastic ataxia; is a hereditary spastic paraplegia
